Organism: Caenorhabditis elegans
Source: Alliance of Genome Resources curated wild-type expression

Genes expressed here (7):
- hlh-2 (Helix-loop-helix protein hlh-2): (Nematoda Life Stage, in situ reporter) PMID:26159995; (Nematoda Life Stage, in situ reporter) PMID:14701877; 1 more
- nhr-67 (Nuclear hormone receptor family member nhr-67): (Nematoda Life Stage, in situ reporter) PMID:21718694
- lag-2 (Protein lag-2): (Nematoda Life Stage, in situ reporter) PMID:8001154
- let-60 (Ras protein let-60): (Nematoda Life Stage, in situ reporter) PMID:9533963
- sel-8 (Protein lag-3): (Nematoda Life Stage, in situ reporter) PMID:10884418
- lin-12 (lin-12/Notch intracellular domain): (Nematoda Life Stage, in situ reporter) PMID:8647389; (Nematoda Life Stage, in situ reporter) PMID:23305862; 1 more
- lag-1 (Suppressor of hairless protein homolog): (Nematoda Life Stage, in situ reporter) PMID:23483278

Structure: Z4.aaa
post-embryonic cell of pedigree Z4.aaa
Identifier: WBbt:0007688
Parent terms: is a Z1.ppx/Z4.aax
